Organism: Homo sapiens
Source: Gene Ontology annotations
Aspect: biological process
Evidence codes: IDA direct assay

Genes annotated directly (1):
- MIR135A1 (microRNA 135a-1): involved in, IDA PMID:29734196

GO term: negative regulation of interleukin-17A production
Any process that stops, prevents or reduces the frequency, rate or extent of interleukin-17A production.
Identifier: GO:0150152
Parent terms: is a negative regulation of interleukin-17 production; is a regulation of interleukin-17A production
Regulates: negatively regulates interleukin-17A production
